Organism: Homo sapiens
Source: Probes & Drugs

Targets (4):
- ALDH1A1 (aldehyde dehydrogenase 1 family member A1): biochemical pActivity 4.85
- CYP1A2 (cytochrome P450 family 1 subfamily A member 2): biochemical pActivity 4.7
- CYP2C19 (cytochrome P450 family 2 subfamily C member 19): biochemical pActivity 5.0
- CYP3A4 (cytochrome P450 family 3 subfamily A member 4): biochemical pActivity 5.05

Compound: WAY-329509
